Organism: Homo sapiens
Source: Harmonizome dataset DisGeNET Gene-Disease Associations
Set type: disease
Association: gene-disease associations curated from genetic association studies
Measurement: genetic association by data aggregation from genome-wide association and other genetic association studies

Genes (11):
- AR (androgen receptor)
- CDIPT (CDP-diacylglycerol--inositol 3-phosphatidyltransferase)
- FOXL2 (forkhead box L2)
- NR0B1 (nuclear receptor subfamily 0 group B member 1)
- NR5A1 (nuclear receptor subfamily 5 group A member 1)
- RSPO1 (R-spondin 1)
- SOX10 (SRY-box transcription factor 10)
- SOX3 (SRY-box transcription factor 3)
- SOX9 (SRY-box transcription factor 9)
- SRY (sex determining region Y)
- STS (steroid sulfatase)

Gene list: 46, Xx Disorders Of Sex Development
Link: https://www.disgenet.org/browser/0/1/0/C2936403
